Disease: autosomal recessive cerebral arteriopathy with subcortical infarcts and leukoencephalopathy 2
Species: Mus musculus
Database: Alliance of Genome Resources disease annotations
Description: A CADASIL characterized by alopecia, spondylosis, and progressive motor dysfunction and dementia. Onset is usually in the second or third decade that has material basis in homozygous or compound heterozygous mutation in the HTRA1 gene on chromosome 10q26.
Identifier: DOID:0061228
Synonyms: CARASIL2; CARASIL syndrome 2; CEREBRAL AUTOSOMAL RECESSIVE ARTERIOPATHY WITH SUBCORTICAL INFARCTS AND LEUKOENCEPHALOPATHY; Cerebrovascular Disease with Thin Skin, Alopecia, and Disc Disease; Familial Young-Adult-Onset Arteriosclerotic Leukoencephalopathy with Alopecia and Lumbago without Arterial Hypertension; HTRA1-RELATED CEREBRAL SMALL VESSEL DISEASE
Parent terms: is a autosomal recessive disease; is a spinal disease; is a CADASIL; is a cerebral infarction; is a Leukoencephalopathies; is a alopecia
Evidence codes: IEA electronic annotation

Associated genes (1):
- Htra1 (HtrA serine peptidase 1): implicated via orthology, IEA based on HTRA1 (Hsa)
